Organism: Macaca mulatta
Source: Gene Ontology annotations
Aspect: biological process
Evidence codes: IEA electronic annotation

Genes annotated directly (1):
- WNT11 (Wnt family member 11): involved in, IEA

GO term: lung-associated mesenchyme development
The biological process whose specific outcome is the progression of a lung-associated mesenchyme from an initial condition to its mature state. This process begins with the formation of lung-associated mesenchyme and ends with the mature structure. Lung-associated mesenchyme is the tissue made up of loosely connected mesenchymal cells in the lung.
Identifier: GO:0060484
Synonyms: lung mesenchyme development; pulmonary mesenchyme development
Parent terms: is a mesenchyme development; part of lung development
